aminergic neurotransmitter loading into synaptic vesicle
Homo sapiens, Gene Ontology annotations

The active transport of aminergic neurotransmitters into a synaptic vesicle. This import is fuelled by an electrochemical gradient across the vesicle membrane, established by the action proton pumps.

Identifier: GO:0015842
Parent terms: is a amine transport; is a neurotransmitter loading into synaptic vesicle
Child terms with annotated genes: dopamine loading into synaptic vesicle (1)
Aspect: biological process
Evidence codes: IBA biological aspect of ancestor

Genes annotated directly (2):
- SLC18A1 (solute carrier family 18 member A1): involved in, IBA
- SLC18A2 (solute carrier family 18 member A2): involved in, IBA
